Organism: Homo sapiens
Source: Harmonizome dataset ENCODE Transcription Factor Binding Site Profiles (part 1 of 3)
Set type: transcription factor binding site profile
Association: gene-transcription factor binding site profile associations by binding of transcription factor near transcription start site of gene in cell line
Measurement: transcription factor DNA-binding by ChIP-seq

Genes (6998):
AAAS, AACS, AAGAB, AAK1, AAMDC, AAMP, AANAT, AARS1, AARS2, AARSD1, AASDH, AATF, ABCA11P, ABCA15P, ABCA5, ABCB10, ABCB6, ABCC10, ABCC5, ABCD1, ABCD3, ABCD4, ABCF3, ABHD10, ABHD11,
ABHD12, ABHD14A, ABHD14A-ACY1, ABHD14B, ABHD15, ABHD17B, ABHD18, ABHD3, ABHD5, ABI1, ABI2, ABITRAM, ABLIM2, ABRACL, ABRAXAS1, ABRAXAS2, ABT1, ABTB1, ABTB2, ACAA1, ACAD10, ACAD11, ACAD9, ACADM, ACADSB,
ACADVL, ACAP2, ACAP3, ACBD3, ACBD5, ACBD6, ACER2, ACER3, ACIN1, ACKR3, ACLY, ACO2, ACOT13, ACOT4, ACOT7, ACOT8, ACOX1, ACP1, ACP2, ACP6, ACSF2, ACSF3, ACSL3, ACSS2, ACTB,
ACTG1, ACTL10, ACTL6A, ACTMAP, ACTN1, ACTN3, ACTN4, ACTR10, ACTR1B, ACTR2, ACTR3, ACTR3B, ACTR3C, ACTR5, ACTR8, ACTRT3, ACVR1, ACVR1B, ACVR2A, ACYP2, ADAM17, ADAM22, ADARB1, ADAT1, ADAT2,
ADCK2, ADCK5, ADD1, ADGRF3, ADGRG1, ADGRG6, ADH5, ADHFE1, ADI1, ADIPOR1, ADIPOR2, ADISSP, ADNP, ADO, ADPGK, ADPRM, ADPRS, ADRM1, ADSL, ADSS1, ADSS2, AEBP2, AEN, AFF4, AFG2B,
AFG3L1P, AFG3L2, AFMID, AFTPH, AGA, AGBL2, AGBL5, AGFG1, AGGF1, AGK, AGL, AGO1, AGO3, AGPAT2, AGPAT3, AHCTF1, AHCYL2, AHI1, AHI1-DT, AHNAK, AHR, AHSA1, AHSA2P, AIDA, AIFM1,
AIFM2, AIMP1, AIMP2, AIP, AJM1, AJUBA, AK3, AK9, AKAP1, AKAP10, AKAP13, AKAP8, AKAP8L, AKAP9, AKIRIN1, AKIRIN2, AKR1A1, AKR1E2, AKR7A2, AKT1S1, ALAD, ALAS1, ALDH16A1, ALDH3A2, ALDH7A1,
ALG1, ALG13, ALG2, ALG3, ALG5, ALG6, ALG8, ALKBH1, ALKBH2, ALKBH4, ALKBH5, ALMS1, ALOX12P2, ALS2, ALYREF, AMACR, AMD1, AMDHD2, AMIGO2, AMIGO3, AMN1, AMOTL2, AMZ2, AMZ2P1, ANAPC11,
ANAPC13, ANAPC15, ANAPC16, ANAPC2, ANAPC4, ANAPC5, ANG, ANGEL1, ANGEL2, ANKAR, ANKEF1, ANKFY1, ANKHD1, ANKHD1-EIF4EBP3, ANKIB1, ANKLE2, ANKMY2, ANKRD10, ANKRD11, ANKRD12, ANKRD13C, ANKRD13C-DT, ANKRD13D, ANKRD16, ANKRD17,
ANKRD18A, ANKRD26, ANKRD27, ANKRD31, ANKRD34A, ANKRD37, ANKRD39, ANKRD40, ANKRD42, ANKRD46, ANKRD50, ANKRD54, ANKS1A, ANKZF1, ANLN, ANO10, ANP32A, ANP32B, ANTKMT, ANXA11, ANXA2, ANXA4, ANXA7, ANXA9, AOPEP,
AP1AR, AP1B1, AP1G1, AP1G2, AP1M1, AP2M1, AP2S1, AP3B1, AP3S1, AP3S2, AP4B1, AP4E1, AP4M1, AP4S1, AP5M1, AP5S1, AP5Z1, APBA3, APBB2, APBB3, APC, APEH, APEX1, APH1A, API5,
APLP2, APMAP, APOE, APOLD1, APOM, APP, APPL1, APPL2, APRT, APTX, AQP11, AQR, ARAF, ARAP1, ARB2A, ARC, ARCN1, AREL1, ARF1, ARF4, ARF5, ARF6, ARFGAP1, ARFGAP2, ARFGEF1,
ARFIP2, ARFRP1, ARGLU1, ARHGAP1, ARHGAP10, ARHGAP12, ARHGAP19, ARHGAP19-SLIT1, ARHGAP27P1, ARHGDIA, ARHGEF1, ARHGEF11, ARHGEF12, ARHGEF17, ARHGEF26, ARHGEF26-AS1, ARHGEF39, ARID1A, ARID1B, ARID2, ARID3B, ARID4A, ARID4B, ARIH1, ARIH2,
ARIH2OS, ARK2N, ARL1, ARL14EP, ARL15, ARL16, ARL2, ARL2-SNX15, ARL2BP, ARL3, ARL4A, ARL5A, ARL5B, ARL6IP1, ARL6IP4, ARL6IP5, ARL6IP6, ARL8A, ARL8B, ARMC1, ARMC10, ARMC5, ARMC7, ARMC9, ARMCX5,
ARMCX5-GPRASP2, ARMH3, ARNT, ARPC1A, ARPC1B, ARPC2, ARPC3, ARPC4, ARPC4-TTLL3, ARPC5, ARPC5L, ARPP19, ARRDC1, ARRDC1-AS1, ARRDC2, ARRDC3, ARSA, ARSD, ARV1, ASAH2B, ASB1, ASB16-AS1, ASB3, ASB6, ASB7,
ASB8, ASCC1, ASCC2, ASCC3, ASCL2, ASF1A, ASF1B, ASH1L, ASH2L, ASL, ASNS, ASNSD1, ASPSCR1, ASXL2, ATAD2, ATAD2B, ATE1, ATF1, ATF2, ATF4, ATF5, ATF7, ATF7IP, ATF7IP2, ATG10,
ATG12, ATG13, ATG14, ATG16L1, ATG16L2, ATG2A, ATG2B, ATG3, ATG5, ATG7, ATG9A, ATIC, ATL1, ATL2, ATL3, ATMIN, ATOSA, ATOX1, ATP11A, ATP11B, ATP1A1, ATP1A1-AS1, ATP1B1, ATP1B3, ATP23,
ATP2A1, ATP2A2, ATP2A3, ATP2C2, ATP5F1A, ATP5F1B, ATP5F1C, ATP5F1E, ATP5IF1, ATP5MC2, ATP5ME, ATP5MF, ATP5MF-PTCD1, ATP5MG, ATP5MJ, ATP5MK, ATP5PD, ATP5PO, ATP6AP1, ATP6V0A1, ATP6V0A2, ATP6V0C, ATP6V0D1, ATP6V1A, ATP6V1B2,
ATP6V1C1, ATP6V1D, ATP6V1G1, ATP6V1H, ATP9A, ATPAF1, ATPSCKMT, ATR, ATRAID, ATRIP, ATRN, ATRX, ATXN1, ATXN1L, ATXN2, ATXN2L, ATXN7, ATXN7L2, ATXN7L3, ATXN7L3B, AUP1, AURKA, AURKAIP1, AURKB, AVEN,
AVL9, AVPI1, AZI2, AZIN1, B2M, B3GALNT1, B3GALNT2, B3GALT4, B3GALT6, B3GAT3, B3GNT1, B4GALT1, B4GALT3, B4GALT4, B4GALT7, B9D1, BACC1, BAD, BAG1, BAG2, BAG3, BAG4, BAG5, BAIAP2, BAIAP3,
BAMBI, BANF1, BANP, BAP1, BARD1, BASP1, BASP1-AS1, BAX, BAZ1A, BAZ1B, BAZ2A, BAZ2B, BBIP1, BBLN, BBOF1, BBS1, BBS10, BBS2, BBS4, BBS9, BCAM, BCAP29, BCAP31, BCAR1, BCAS2,
BCAS4, BCAT2, BCCIP, BCDIN3D, BCKDK, BCL2L1, BCL2L11, BCL2L12, BCL2L13, BCL2L2, BCL2L2-PABPN1, BCL6, BCL7B, BCL9L, BCLAF1, BCS1L, BDNF-AS, BDP1, BECN1, BET1, BET1L, BFAR, BHLHE40, BICD2, BICDL3P,
BICRA, BIRC2, BIRC6, BKGD, BLCAP, BLM, BLOC1S1, BLOC1S1-RDH5, BLOC1S4, BLOC1S5, BLOC1S5-TXNDC5, BLOC1S6, BLTP2, BLTP3A, BLTP3B, BLVRB, BMI1, BMP2K, BMPR1A, BMPR2, BMS1, BMS1P4, BNIP3, BOD1, BOD1L1,
BOK, BOK-AS1, BOLA1, BOLA3, BOLA3-DT, BOP1, BORCS5, BORCS6, BORCS7, BORCS7-ASMT, BORCS8, BORCS8-MEF2B, BPGM, BPHL, BPNT1, BPTF, BRAP, BRAT1, BRCA2, BRF1, BRF2, BRICD5, BRIX1, BRK1, BRMS1,
BRMS1L, BROX, BRPF3, BRWD1, BRWD1-AS1, BSCL2, BSDC1, BSG, BTAF1, BTBD1, BTBD10, BTBD6, BTBD7, BTBD8, BTD, BTF3, BTF3L4, BTG1, BTG2, BTRC, BUB1, BUB3, BUD13, BUD23, BUD31,
BYSL, BZW1, BZW2, C10orf95, C11orf24, C11ORF48, C11orf58, C11orf65, C11orf68, C11orf71, C12orf57, C12orf60, C14orf119, C14orf132, C15orf40, C15orf61, C16orf46, C16orf95, C17orf100, C17orf58, C18ORF21, C18orf32, C19orf12, C19orf25, C19orf33,
C19orf48P, C19orf53, C19orf73, C1D, C1GALT1, C1GALT1C1, C1orf122, C1orf198, C1orf21, C1orf35, C1orf50, C1orf52, C1orf53, C1orf56, C1orf74, C1QBP, C20orf144, C21orf58, C22orf39, C2CD3, C2CD4D, C2CD5, C2orf15, C2orf42, C2orf68,
C2orf69, C2orf76, C3orf38, C5orf15, C5orf22, C5orf24, C5orf34, C5orf63, C6orf120, C6orf132, C6orf141, C6orf52, C6orf62, C8orf33, C8orf76, C8orf82, C9orf163, C9orf43, C9orf78, C9orf85, CA12, CA2, CA5BP1, CA8, CAAP1,
CAB39, CAB39L, CABLES1, CABYR, CACFD1, CACNB3, CACUL1, CACYBP, CAD, CADM1, CADPS2, CAGE1, CALCOCO2, CALM1, CALM2, CALM3, CALR, CALU, CAMK2G, CAMKK2, CAMKMT, CAMLG, CAMSAP2, CAMTA1, CAMTA2,
CAND1, CANT1, CANX, CAP1, CAPN10, CAPN15, CAPN5, CAPN7, CAPNS1, CAPRIN1, CAPRIN2, CAPZA1, CAPZA2, CARD19, CARF, CARHSP1, CARMIL1, CARNMT1, CASD1, CASKIN2, CASP2, CASP3, CASP6, CASP8AP2, CAT,
CATSPER2P1, CATSPERD, CATSPERE, CATSPERG, CBFB, CBL, CBLL1, CBLN3, CBR3, CBR4, CBX1, CBX2, CBX3, CBX3P2, CBX4, CBX5, CBX8, CC2D1B, CCAR1, CCAR2, CCDC107, CCDC112, CCDC117, CCDC12, CCDC121,
CCDC122, CCDC127, CCDC134, CCDC137, CCDC142, CCDC148, CCDC15, CCDC157, CCDC159, CCDC170, CCDC171, CCDC174, CCDC180, CCDC186, CCDC24, CCDC34, CCDC43, CCDC47, CCDC50, CCDC57, CCDC59, CCDC6, CCDC66, CCDC7, CCDC71L,
CCDC77, CCDC78, CCDC80, CCDC85B, CCDC87, CCDC89, CCDC9, CCDC90B, CCDC93, CCDC97, CCN2, CCN5, CCNA2, CCNB1, CCNC, CCND1, CCND3, CCNE2, CCNF, CCNG1, CCNG2, CCNH, CCNI, CCNJ, CCNJL,
CCNK, CCNL1, CCNL2, CCNT1, CCNT2, CCNYL1, CCP110, CCPG1, CCS, CCSAP, CCSER1, CCT2, CCT4, CCT5, CCT6A, CCT6A2P, CCT6B, CCT7, CCT8, CCZ1, CD164, CD2AP, CD2BP2, CD46, CD47,
CD55, CD58, CD59, CD63, CD68, CD81, CD9, CD99L2, CDAN1, CDC123, CDC16, CDC25B, CDC26, CDC37, CDC37L1, CDC42EP2, CDC42EP4, CDC42SE1, CDC42SE2, CDC50A, CDC50B, CDC5L, CDC73, CDCA4, CDCA5,
CDH1, CDH24, CDIPT, CDK1, CDK10, CDK11A, CDK11B, CDK12, CDK13, CDK16, CDK17, CDK19, CDK2, CDK2AP2, CDK4, CDK5RAP1, CDK5RAP3, CDK7, CDK8, CDK9, CDKL3, CDKN1B, CDKN2AIP, CDKN2B, CDKN2D,
CDKN3, CDNF, CDPF1, CDR2, CDT1, CEBPA, CEBPB, CEBPD, CEBPG, CEBPZ, CELF1, CELSR3, CEMIP2, CEMP1, CENATAC, CENPA, CENPBD1P, CENPC, CENPK, CENPL, CENPN, CENPO, CENPP, CENPQ, CENPS,
CENPS-CORT, CENPT, CENPU, CEP104, CEP120, CEP15, CEP170, CEP19, CEP192, CEP250, CEP290, CEP350, CEP43, CEP57L1, CEP63, CEP68, CEP70, CEP78, CEP85, CEP95, CEPT1, CERCAM, CERS2, CERS5, CERS6,
CERT1, CES2, CETN3, CFAP119, CFAP20, CFAP210, CFAP251, CFAP298, CFAP410, CFAP418, CFAP52, CFAP57, CFAP61, CFAP70, CFAP97D1, CFD, CFDP1, CFL1, CFLAR, CGGBP1, CGN, CHAC1, CHAF1A, CHAF1B, CHAMP1,
CHCHD1, CHCHD4, CHCHD5, CHCHD7, CHD1L, CHD2, CHD4, CHD8, CHEK1, CHEK2, CHERP, CHFR, CHIC2, CHKA, CHKB, CHKB-CPT1B, CHMP1A, CHMP1B, CHMP2A, CHMP2B, CHMP3, CHMP4A, CHMP4C, CHMP5, CHORDC1,
CHP1, CHPF2, CHRAC1, CHST15, CHST8, CHSY1, CHTF18, CHTF8, CHTOP, CHUK, CHURC1, CHURC1-FNTB, CIAO1, CIAO2B, CIAO3, CIAPIN1, CIB1, CIDECP1, CINP, CIP2A, CIPC, CIRBP, CIRBP-AS1, CIRSR, CISD1,
CISD2, CITED2, CITED4, CIZ1, CKAP2, CKAP5, CKLF, CKLF-CMTM1, CKS1B, CKS2, CLASP1, CLASRP, CLBA1, CLCF1, CLCN2, CLCN3, CLCN6, CLCN7, CLDN3, CLDN4, CLDN7, CLDN9, CLDND1, CLDND2, CLEC11A,
CLEC16A, CLHC1, CLIC3, CLIC4, CLINT1, CLK1, CLK2, CLK4, CLN5, CLN6, CLN8, CLNS1A, CLOCK, CLP1, CLPTM1, CLPTM1L, CLPX, CLSPN, CLTA, CLTB, CLTC, CLUH, CMC1, CMC2, CMTR1,
CMTR2, CMYA5, CNBP, CNIH1, CNIH4, CNNM1, CNNM2, CNNM3, CNOT1, CNOT10, CNOT11, CNOT12, CNOT2, CNOT3, CNOT4, CNOT6, CNOT6L, CNOT7, CNOT8, CNP, CNPPD1, CNPY2, CNPY3, CNPY4, CNST,
CNTD1, COA1, COA3, COA4, COA5, COA6, COA8, COBLL1, COG1, COG2, COG3, COG4, COG5, COG8, COIL, COL6A4P1, COMMD1, COMMD10, COMMD2, COMMD3, COMMD3-BMI1, COMMD5, COMMD6, COMMD8, COP1,
COPB1, COPB2, COPE, COPG2, COPS2, COPS4, COPS6, COPS7B, COPS8, COPS9, COQ10A, COQ10B, COQ2, COQ3, COQ4, COQ5, COQ6, COQ8A, COQ9, CORO1B, CORO1C, COX10, COX11, COX14, COX15,
COX16, COX18, COX19, COX20, COX4I1, COX5A, COX5B, COX6A1, COX6B1, COX6C, COX7A2, COX7C, COXFA4, CPAP, CPD, CPEB2, CPEB3, CPEB4, CPLANE1, CPLANE2, CPLX2, CPNE1, CPNE3, CPPED1, CPS1,
CPSF1, CPSF2, CPSF3, CPSF4, CPSF6, CPSF7, CPT2, CPTP, CRABP2, CRADD, CRAT, CRBN, CRCP, CREB1, CREB3L4, CREBBP, CREBL2, CREBZF, CREG1, CRELD1, CREM, CRIM1, CRIPT, CRISPLD2, CRK,
CRKL, CRLS1, CRNDE, CROT, CRTAP, CRTC1, CRTC2, CRY2, CRYM, CS, CSAD, CSDE1, CSE1L, CSGALNACT2, CSKMT, CSNK1A1, CSNK1D, CSNK1G1, CSNK1G3, CSNK2A1, CSPP1, CSRNP2, CSRP1, CST3, CSTB,
CSTF1, CSTF2, CT62, CTBP1, CTBP1-DT, CTBP2, CTC1, CTCF, CTDNEP1, CTDSP1, CTDSP2, CTDSPL2, CTH, CTNNA1, CTNNB1, CTNNBL1, CTNND2, CTNS, CTR9, CTSA, CTSB, CTSD, CTTN, CTTNBP2NL, CTU2,
CUEDC1, CUEDC2, CUL1, CUL2, CUL3, CUL4A, CUL7, CUTA, CUTC, CUX1, CWC15, CWF19L2, CXorf38, CXXC5, CYB561, CYB561A3, CYB561D1, CYB5D1, CYB5D2, CYB5R4, CYB5R5, CYBA, CYBC1, CYC1, CYCS,
CYP1B1, CYP20A1, CYP51A1, CYREN, CYRIB, CYSRT1, CYTH2, CYTH3, CZIB, D2HGDH, DAAM1, DAG1, DAGLB, DALRD3, DANCR, DAP, DAPK3, DARS1, DARS2, DAZAP2, DBF4, DBI, DBIL5P, DBNL, DBP,
DBR1, DCAF10, DCAF11, DCAF13, DCAF15, DCAF16, DCAF17, DCAF5, DCAF6, DCAF7, DCAF8, DCBLD2, DCK, DCLRE1B, DCLRE1C, DCP1A, DCP2, DCPH1, DCPS, DCTN5, DCUN1D1, DCUN1D2, DCUN1D3, DCUN1D5, DCXR,
DDAH2, DDB1, DDB2, DDHD1, DDHD2, DDI2, DDIT3, DDIT4, DDOST, DDRGK1, DDX1, DDX19A, DDX19B, DDX20, DDX21, DDX23, DDX24, DDX27, DDX31, DDX39A, DDX39B, DDX3X, DDX41, DDX42, DDX46,
DDX49, DDX5, DDX50, DDX51, DDX54, DDX55, DDX56, DDX59, DDX6, DEAF1, DECR1, DECR2, DEDD2, DEK, DELE1, DENND10, DENND10P1, DENND1A, DENND4B, DENND6A, DENR, DEPDC1B, DEPDC5, DEPTOR, DERL1,
DERL2, DESI1, DESI2, DFFB, DGAT1, DGCR2, DGCR6, DGCR6L, DGCR8, DGKE, DGKH, DHDDS, DHFR, DHFR2, DHODH, DHPS, DHRS1, DHRS11, DHRS12, DHRS13, DHRS4, DHRS4-AS1, DHRS7, DHRS7B, DHTKD1,
DHX15, DHX30, DHX34, DHX36, DHX38, DHX8, DHX9, DIABLO, DIAPH1, DIAPH3, DICER1, DICER1-AS1, DIDO1, DIMT1, DIP2A, DIP2B, DIPK2A, DIS3, DIS3L2, DISP3, DKC1, DKK1, DLAT, DLD, DLEU2,
DLG1, DLG2, DLG4, DLL4, DLST, DLX1, DLX4, DMAC1, DMAC2, DMAC2L, DMAP1, DMRTA1, DMTF1, DMXL1, DMXL2, DNAAF1, DNAAF2, DNAAF5, DNAH14, DNAI4, DNAJA1, DNAJA2, DNAJA3, DNAJB1, DNAJB11,
DNAJB12, DNAJB14, DNAJB2, DNAJB6, DNAJB9, DNAJC10, DNAJC14, DNAJC15, DNAJC16, DNAJC19, DNAJC2, DNAJC25, DNAJC25-GNG10, DNAJC27, DNAJC27-AS1, DNAJC3, DNAJC30, DNAJC4, DNAJC5, DNAJC7, DNAJC9, DNAJC9-AS1, DNAL1, DNASE1L1, DNASE1L2,
DNASE2, DNLZ, DNM1, DNPH1, DNTTIP1, DNTTIP2, DOCK1, DOCK8, DOCK8-AS1, DOK1, DOLK, DONSON, DORIP1, DPF2, DPH3, DPH5, DPH6, DPH7, DPM1, DPM2, DPP3, DPP8, DPY19L3, DPY19L4, DPY30,
DR1, DRAM1, DRAM2, DRAP1, DRC10, DRC4, DRC8, DRC9, DRG1, DRG2, DROSHA, DSCC1, DSE, DSN1, DSP, DSTN, DSTYK, DTD2, DTNB, DTNBP1, DTWD1, DTWD2, DTX3L, DTYMK, DUS4L,
DUSP1, DUSP11, DUSP12, DUSP18, DUSP22, DUSP28, DUSP3, DUSP4, DUSP5, DUSP6, DUT, DVL2, DVL3, DYNC1H1, DYNC1LI1, DYNC1LI2, DYNC2I2, DYNLL1, DYNLL2, DYNLRB1, DYNLT1, DYNLT2, DYNLT2B, DYRK1A, DYRK2,
DYRK3, DZANK1, DZIP3, E2F3, E2F4, E2F7, E4F1, EAF1, EAF2, EAPP, EARS2, EBAG9, EBNA1BP2, ECD, ECE1, ECE2, ECHDC1, ECHS1, ECI1, EDC4, EDEM1, EDEM3, EDF1, EDN1, EDRF1,
EEA1, EED, EEF1A1, EEF1A2, EEF1AKMT1, EEF1AKMT2, EEF1AKMT3, EEF1B2, EEF1D, EEF1G, EEF2, EEF2K, EEIG1, EEIG2, EFCAB11, EFCAB13, EFCAB7, EFEMP2, EFHC1, EFHD2, EFL1, EFNA1, EFNA4, EFNB1, EFNB2,
EFR3A, EGLN3, EGR1, EHBP1L1, EHD1, EHMT1, EID1, EIF1, EIF1AD, EIF1AX, EIF1B, EIF2A, EIF2AK1, EIF2AK2, EIF2AK3, EIF2AK4, EIF2B1, EIF2B2, EIF2B4, EIF2B5, EIF2D, EIF2S1, EIF2S2, EIF3A, EIF3B,
EIF3D, EIF3E, EIF3H, EIF3I, EIF3J, EIF3K, EIF3L, EIF3M, EIF4A1, EIF4A2, EIF4A3, EIF4B, EIF4E2, EIF4EBP1, EIF4EBP2, EIF4ENIF1, EIF4G2, EIF4G3, EIF4H, EIF5, EIF5B, EIF6, EIPR1, ELAC2, ELAVL3,
ELF3, ELK4, ELL, ELL3, ELMO3, ELMOD2, ELMOD3, ELOA, ELOB, ELOF1, ELOVL1, ELOVL6, ELOVL7, ELP1, ELP2, ELP3, ELP5, EMB, EMC10, EMC2, EMC3, EMC6, EMC8, EMC9, EMD,
EME1, EME2, EMG1, EMP2, EMSY, ENC1, ENDOG, ENDOV, ENKUR, ENO1, ENO1-AS1, ENO3, ENOPH1, ENOX2, ENSA, ENTPD5, ENTPD6, ENTPD7, ENTR1, ENTREP3, ENY2, EOGT, EOLA2, EP300, EP400,
EP400P1, EPAS1, EPB41L4A-AS1, EPB41L4B, EPB41L5, EPC1, EPC2, EPCAM, EPCIP-AS1, EPG5, EPHA4, EPHA7, EPHB3, EPHB4, EPHX1, EPM2A, EPM2AIP1, EPN1, EPRS1, EPS15L1, EPS8, EPS8L2, ERAP1, ERBB3, ERBIN,
ERC1, ERCC1, ERCC3, ERCC4, ERCC5, ERCC6, ERCC6L2, ERCC6L2-AS1, ERF, ERG28, ERGIC1, ERGIC3, ERH, ERI2, ERLEC1, ERLIN1, ERMAP, ERMARD, ERMP1, ERN1, ERO1A, ERP29, ERRFI1, ERV3-1, ERVK13-1,
ESCO1, ESD, ESF1, ESPN, ESR1, ESR2, ESRP1, ESRP2, ESYT2, ETF1, ETFA, ETFB, ETHE1, ETNK1, ETS2, ETV2, ETV3, EWSR1, EXD1, EXD3, EXO5, EXOC1, EXOC3, EXOC3-AS1, EXOC3L1,
EXOC4, EXOC5, EXOC6B, EXOC7, EXOC8, EXOSC1, EXOSC2, EXOSC3, EXOSC4, EXOSC6, EXOSC7, EXOSC8, EXOSC9, EXT1, EYA3, EZH2, EZR, FA2H, FAABTP, FAAH, FAAP100, FADD, FAF1, FAF2, FAHD1,
FAHD2A, FAIM, FAM111B, FAM114A2, FAM117B, FAM120A, FAM120B, FAM120C, FAM131A, FAM133B, FAM13B, FAM149B1, FAM151B, FAM161B, FAM162A, FAM168A, FAM168B, FAM174B, FAM174C, FAM177A1, FAM199X, FAM201A, FAM20C, FAM216A, FAM217B,
FAM218A, FAM219B, FAM220A, FAM222A, FAM227B, FAM234A, FAM241A, FAM24B, FAM24B-CUZD1, FAM3A, FAM3C, FAM43A, FAM47E, FAM53B, FAM53C, FAM91A1, FAN1, FANCA, FANCC, FANCD2, FANCF, FANCG, FANCI, FANCL, FANCM,
FANK1, FAR1, FARP2, FARSA, FASN, FASTK, FASTKD2, FASTKD3, FASTKD4, FAU, FBF1, FBH1, FBL, FBP1, FBXL13, FBXL15, FBXL17, FBXL18, FBXL19-AS1, FBXL3, FBXL5, FBXL6, FBXL8, FBXL9P, FBXO21,
FBXO22, FBXO24, FBXO27, FBXO28, FBXO30, FBXO31, FBXO32, FBXO33, FBXO34, FBXO42, FBXO45, FBXO46, FBXO5, FBXO7, FBXO9, FBXW11, FBXW2, FBXW4, FBXW7, FBXW8, FBXW9, FCF1, FCHO2, FCHSD1, FDX2,
FDXR, FEM1B, FEM1C, FEN1, FER, FERMT2, FGFBP3, FGFR1, FGFR1OP2, FGGY, FH, FIBP, FIG4, FIGNL1, FIRRM, FIS1, FKBP11, FKBP14, FKBP15, FKBP1A, FKBP1A-SDCBP2, FKBP2, FKBP3, FKBP4, FKBP7,
FKBP9, FKTN, FLCN, FLII, FLJ21408, FLJ30679, FLJ36777, FLJ37035, FLJ42351, FLJ44511, FLOT2, FLVCR2, FLYWCH2, FMC1, FMR1, FN3KRP, FNBP1, FNBP4, FNDC3A, FNDC3B, FNIP1, FNTB, FOS, FOSL2, FOXA1,
FOXD1, FOXH1, FOXJ3, FOXK1, FOXK2, FOXO1, FOXO3, FOXP1, FOXRED2, FPGS, FRA10AC1, FRAS1, FRAT1, FRAT2, FREM2, FRG1, FRMD6-AS1, FRMD8, FRS2, FRYL, FSAF1, FSCN1, FTCDNL1, FTH1, FTL,
FTSJ3, FTX, FUBP1, FUBP3, FUCA1, FUCA2, FUNDC2, FUS, FUT8, FXYD3, FYRD1, FZD1, FZD3, FZD5, FZD6, FZD8, FZR1, G2E3, G3BP1, G6PC3, G6PD, GAA, GAB1, GAB2, GABARAP,
GABARAPL2, GABPB1, GABPB1-IT1, GABPB2, GADD45A, GADD45B, GADD45G, GADD45GIP1, GAK, GALC, GALE, GALK1, GALK2, GALNS, GALNT18, GALNT3, GAN, GANAB, GANC, GAPDH, GAPVD1, GAR1, GAREM1, GARIN5A, GARRE1,
GARS1, GART, GAS2L3, GAS5, GATAD1, GATAD2A, GATC, GATD1, GATD3, GBA1, GBA1LP, GBE1, GCA, GCC1, GCC2, GCFC2, GCH1, GCHFR, GCLC, GCN1, GDAP2, GDE1, GDF15, GDF9, GDI1,
GDI2, GDPGP1, GEMIN2, GEMIN4, GEMIN5, GEMIN6, GEMIN7, GEMIN8, GEMIN8P4, GEN1, GET1, GET4, GFM1, GFM2, GFOD1, GFOD2, GFPT1, GFRA1, GFUS, GGA2, GGA3, GGCT, GGCX, GGNBP2, GGPS1,
GHITM, GID8, GIGYF2, GIN1, GINM1, GINS1, GINS2, GJD3, GK5, GLB1, GLB1L, GLCCI1, GLCE, GLE1, GLG1, GLI4, GLMN, GLOD4, GLRX2, GLRX3, GLRX5, GLS, GLT8D1, GLTPD2, GLUD1,
GLUL, GLYCTK, GLYR1, GM2A, GMCL1, GMDS, GMEB1, GMEB2, GMFB, GMIP, GMNN, GMPPA, GMPPB, GMPS, GNA13, GNAI2, GNAI3, GNAQ, GNB1, GNB1L, GNB2, GNG3, GNG5, GNL3, GNPAT,
GNPDA1, GNPNAT1, GNPTG, GNRHR2, GNS, GOLGA1, GOLGA2, GOLGA3, GOLGA4, GOLGA5, GOLGB1, GOLPH3, GON7, GOPC, GORAB, GORASP2, GOSR2, GOT1, GPAA1, GPAM, GPATCH1, GPATCH11, GPATCH2, GPATCH2L, GPATCH3,
GPATCH4, GPATCH8, GPBP1L1, GPCPD1, GPD1L, GPD2, GPER1, GPHN, GPKOW, GPN1, GPN2, GPN3, GPR107, GPR137, GPR137C, GPR155, GPR176, GPRC5A, GPRC5C, GPS2, GPSM2, GPX4, GRAMD1A, GRB2, GREB1,
GRHL1, GRHL2, GRHPR, GRINA, GRIPAP1, GRK4, GRK6, GRN, GRPEL1, GRPEL2, GRSF1, GSE1, GSK3A, GSK3B, GSN, GSPT1, GSR, GSS, GSTCD, GSTK1, GSTM3, GSTO1, GSTO2, GSTT1, GSTZ1,
GTF2A1, GTF2A2, GTF2B, GTF2F2, GTF2H1, GTF2H3, GTF2H5, GTF2I, GTF2IRD2B, GTF3A, GTF3C1, GTF3C2, GTF3C3, GTF3C4, GTF3C5, GTF3C6, GTPBP10, GTPBP2, GTPBP4, GTPBP8, GUCD1, GUF1, GUK1, GUSB, GXYLT1,
GYG1, GYS1, H1-0, H1-10, H1-10-AS1, H1-2, H1-3, H1-4, H1-5, H2AC11, H2AC12, H2AC13, H2AC14, H2AC15, H2AC16, H2AC17, H2AC20, H2AC21, H2AC25, H2AC4, H2AC6, H2AC7, H2AC8, H2AJ, H2AX,
H2AZ1, H2AZ2, H2BC10, H2BC11, H2BC12, H2BC13, H2BC14, H2BC15, H2BC17, H2BC18, H2BC21, H2BC26, H2BC4, H2BC5, H2BC6, H2BC7, H2BC8, H2BC9, H3-3A, H3-3B, H3C1, H3C10, H3C11, H3C12, H3C13,
H3C2, H3C3, H3C4, H3C6, H3C7, H3C8, H3P6, H4C1, H4C11, H4C12, H4C13, H4C16, H4C2, H4C3, H4C4, H4C5, H4C6, H4C8, H6PD, HACD2, HACD3, HACL1, HADHA, HADHB, HAGH,
HAGHL, HAP1, HAPSTR1, HARBI1, HARS1, HARS2, HASPIN, HAT1, HAUS1, HAUS2, HAUS3, HAUS4, HAUS5, HAUS6, HAUS8, HAX1, HBEGF, HBQ1, HBS1L, HCFC1, HCFC1R1, HCFC2, HCG18, HCG25, HDAC1,
HDAC10, HDAC11, HDAC2, HDAC3, HDAC4, HDDC3, HDGF, HDHD2, HDHD3, HDHD5-AS1, HDLBP, HEATR1, HEATR5A, HEATR5B, HEBP1, HEBP2, HECTD1, HECTD2, HECTD4, HELQ, HELZ, HELZ2, HEMK2, HENMT1, HERC1,
HERC4, HERPUD1, HERPUD2, HES1, HES4, HES6, HEXA, HEXA-AS1, HEXB, HEXD, HEXIM1, HEXIM2, HGS, HIBADH, HIF1A, HIF1AN, HIGD2A, HIGD2B, HIKESHI, HILPDA, HINFP, HINT1, HINT2, HINT3, HIPK1

Gene set: PML_MCF-7_hg19_2
